# Sympathoadrenal cell, Adrenal gland

Organism: Mus musculus
Source: CellMarker 2.0
Tissue: Adrenal gland
Condition: normal

Marker genes (6):
- Cartpt (CART prepropeptide): experiment (PMID 34493726)
- Gata3 (GATA binding protein 3): experiment (PMID 34493726)
- Hand1 (heart and neural crest derivatives expressed 1): experiment (PMID 34493726)
- Phox2a (paired-like homeobox 2a): experiment (PMID 34493726)
- Phox2b (paired-like homeobox 2b): experiment (PMID 34493726)
- Stmn2 (stathmin-like 2): experiment (PMID 34493726)

Papers: Single-nuclei transcriptomes from human adrenal gland reveal distinct cellular identities of low and high-risk neuroblastoma tumors. Nature communications 2021 (PMID 34493726)
